thyroid gland disease
Mus musculus, Alliance of Genome Resources disease annotations

An endocrine system disease that is located in the thyroid.

Identifier: DOID:50
Synonyms: Thyroid Disease; Thyroid Diseases
Parent terms: is a endocrine system disease
Child terms with annotated genes: goiter (76); hypothyroidism (139); hyperthyroxinemia (5); euthyroid sick syndrome (1); thyroiditis (31); hyperthyroidism (103); thyroid malformation (1); Thyroid Neoplasms (53)
Evidence codes: IEA electronic annotation

Associated genes (19):
- Secisbp2 (SECIS binding protein 2): implicated via orthology, IEA based on SECISBP2 (Hsa)
- Cdkn1a (cyclin dependent kinase inhibitor 1A): marker via orthology, IEA based on Cdkn1a (Rno)
- Sod2 (superoxide dismutase 2, mitochondrial): implicated via orthology, IEA based on SOD2 (Hsa)
- Habp2 (hyaluronic acid binding protein 2): implicated via orthology, IEA based on Habp2 (Rno)
- Dio1 (deiodinase, iodothyronine, type I): implicated via orthology, IEA based on DIO1 (Hsa)
- Tert (telomerase reverse transcriptase): implicated via orthology, IEA based on TERT (Hsa)
- Minpp1 (multiple inositol polyphosphate histidine phosphatase 1): implicated via orthology, IEA based on MINPP1 (Hsa)
- Cp (ceruloplasmin): marker via orthology, IEA based on Cp (Rno)
- Rapgef3 (Rap guanine nucleotide exchange factor (GEF) 3): marker via orthology, IEA based on RAPGEF3 (Hsa)
- Cdk1 (cyclin dependent kinase 1): marker via orthology, IEA based on Cdk1 (Rno)
- Chi3l1 (chitinase 3 like 1): marker via orthology, IEA based on CHI3L1 (Hsa)
- Braf (B-Raf proto-oncogene, serine/threonine kinase): implicated via orthology, IEA based on BRAF (Hsa)
- Rap1gap (Rap1 GTPase-activating protein): marker via orthology, IEA based on RAP1GAP (Hsa)
- Lama2 (laminin, alpha 2): marker via orthology, IEA based on Lama2 (Rno)
- Tg (thyroglobulin): implicated via orthology, IEA based on TG (Hsa)
- Golga5 (golgin A5): implicated via orthology, IEA based on GOLGA5 (Hsa)
- Map2k3 (mitogen-activated protein kinase kinase 3): marker via orthology, IEA based on MAP2K3 (Hsa)
- Pten (phosphatase and tensin homolog): implicated via orthology, IEA based on PTEN (Hsa) | marker via orthology, IEA based on PTEN (Hsa)
- Spp1 (secreted phosphoprotein 1): implicated via orthology, IEA based on SPP1 (Hsa)

Further genes annotated to more specific terms (270):
Adipoq, Adrb2, Alad, Alb, Anxa1, Anxa2, Anxa5, Apoa1, Apoa2, Apoa5, Apoc3, Apoe, App, Aqp3, Arpc5, Arsa, Atm, Atp2a2, Atp5pd, Atp5po, Atp6v0c, Bad, Bank1, Bax, Bdh1,
Bdnf, Bglap, Bglap2, Bglap3, Brd4, Btnl2, C4a, C4b, Ca1, Cab39, Camk2n1, Casp3, Cat, Cav1, Cbx7, Ccl12, Ccl2, Ccnd1, Cd34, Cd40, Cd40lg, Cd93, Cdh1, Cdh16, Cdh5,
Cdk5r1, Col1a2, Col2a1, Cs, Csl, Ctla4, Ctnnb1, Ctsl, Cyp19a1, Cyp1a1, Dcx, Dicer1, Dio2, Dnmt1, Dpysl2, Duox1, Duox2, Duoxa2, Egr1, Elavl4, Emcn, Entpd1, Esr2, Ezh2, F7,
Fas, Fkbp1b, Flt1, Flt4, Fos, Foxe1, Foxi1, Foxp3, G6pd2, G6pdx, Gata3, Gc, Gh, Ghr, Gip, Gja1, Gjb1, Gjb2, Glis3, Gpx1, Grk3, Gsn, Gsr, Gstp1, Gstp2,
Gstp3, H2-Aa, H2-Ab1, H2-D1, H2-Ea, H2-Eb1, H2-Eb2, H2-K1, H2-L, H2-M10.1, H2-M10.2, H2-M10.4, H2-M2, H2-M3, H2-Q1, H2-Q10, H2-Q2, H2-Q4, H2-Q6, H2-Q7, H2-Q8, H2-T23, Hmox1, Hras, Hsd3b1,
Hspd1, Icam1, Ifng, Igf1, Igf1r, Igfbp2, Igsf1, Il10, Il13, Il17a, Il18, Il1a, Il1b, Il1rn, Il2, Il23r, Il3, Il4, Il6, Il6ra, Inhbb, Irs4, Itgb3, Iyd, Kat6b,
Kdr, Kif1a, Kmt2d, L1cam, Lef1, Lipc, Lrp2, Lta, Map1a, Map1b, Mapk1, Mapt, Mb, Mbl2, Mbp, Mcm7, Mir181b-1, Mir221, Mir222, Mobp, Mstn, mt-Atp6, mt-Cytb, mt-Nd3, Mt3,
Mthfr, Myc, Mycbp2, Myh6, Myh7, Ncam1, Ncoa1, Ncor1, Ndufa13, Nefh, Nefl, Nefm, Ngf, Ngfr, Nkx2-1, Nkx2-5, Nos2, Nos3, Npy, Nr1d1, Nras, Nrgn, Ogg1, Otof, Pam,
Pax8, Pcna, Pcsk1, Phka1, Pitx2, Plau, Plod1, Plod2, Plod3, Pnpla3, Pomc, Pparg, Ppargc1a, Prkar1a, Prlr, Psmb9, Ptpn22, Ptprb, Reln, Ret, Robo4, Rrs1, Runx2, Runx3, Rxrg,
Serpina7, Serpine1, Shh, Slc25a16, Slc26a4, Slc26a5, Slc26a7, Slc2a1, Slc34a1, Slc5a5, Slc9a1, Sod1, Srd5a1, Srgap1, Star, Stk11, Tbl1x, Tbx21, Tek, Thbd, Thra, Thrb, Timm44, Tlr3, Tnf,
Tomm70a, Tpm3, Tpo, Trh, Trhr, Trp53, Tshb, Tshr, Ttr, Ubr1, Ucp2, Ucp3, Ugt1a1, Vdr, Vegfa, Vim, Wdr3, Wnt3a, Xrcc1, Zfat
